Gene list: PMC1884140__F11
Species: Homo sapiens
Database: Harmonizome dataset PFOCR Pathway Figure Associations 2024
Description: Schematic representation of the differentially expressed genes and how they are induced upon injection by (A) pristane or (B) phytol (Pathway Figure Optical Character Recognition, )
Study: PMC1884140
Link: https://pfocr.wikipathways.org/figures/PMC1884140__F11.html
Set type: pathway
Association: protein-pathway associations extracted from figures in published literature
Measurement: association by literature curation

Genes (7):
IFIT3 IFNG IRF7 MMP12 MX2 OAS1 OASL
